Organism: Homo sapiens
Source: CellMarker 2.0
Tissue: Undefined
Condition: Acute Myeloid Leukemia

Marker genes (2):
- CD209 (CD209 molecule): reported as DC-SIGN; experiment (PMID 31646076)
- CD1A (CD1a molecule): experiment (PMID 31646076)

Cell type: Dendritic cell, Undefined, Acute Myeloid Leukemia
Cell Ontology: CL:0000451
Papers: Constitutively active GSK3β as a means to bolster dendritic cell functionality in the face of tumour-mediated immune suppression. Oncoimmunology 2019 (PMID 31646076)
